histamine uptake
Gallus gallus, Gene Ontology annotations

The directed movement of histamine into a cell, typically presynaptic neurons or glial cells. Histamine is a physiologically active amine, found in plant and animal tissue and released from mast cells as part of an allergic reaction in humans.

Identifier: GO:0051615
Synonyms: histamine import
Parent terms: is a neurotransmitter uptake; is a histamine transport
Aspect: biological process
Evidence codes: IEA electronic annotation

Genes annotated directly (3):
- SLC18A2 (solute carrier family 18 member A2): involved in, IEA
- SLC22A3 (solute carrier family 22 member 3): involved in, IEA
- SLC29A4 (solute carrier family 29 member 4): involved in, IEA
